Disease: overactive bladder syndrome
Species: Mus musculus
Database: Rat Genome Database disease ontology annotations
Description: A bladder disease characterized by urinary urgency without urinary tract infection or obvious pathology, usually accompanied by urinary frequency and nocturia.
Identifier: DOID:0070355
Synonyms: OAB; overactive bladder; Overactive Detrusor; Overactive Detrusor Function; overactive urinary bladder; urgency-frequency syndrome
Parent terms: is a syndrome; is a bladder disease; is a Lower Urinary Tract Symptoms
Evidence codes: IEP expression pattern; ISO sequence orthology

Genes annotated directly (13):
- Trpa1 (transient receptor potential cation channel, subfamily A, member 1): ISO from CTD PMID:21367919; ISO PMID:21367919
- Adcyap1 (adenylate cyclase activating polypeptide 1): ISO from CTD PMID:16322346
- Gja1 (gap junction protein, alpha 1): ISO PMID:17855776
- Penk (preproenkephalin): treatment, ISO PMID:23316929
- Cd40lg (CD40 ligand): ISO PMID:19784793
- Crp (C-reactive protein, pentraxin-related): ISO PMID:21284020
- Trpv1 (transient receptor potential cation channel, subfamily V, member 1): treatment, ISO PMID:26627190
- Ngf (nerve growth factor): IEP PMID:21717507; ISO from CTD PMID:16600756; ISO PMID:17050722; 1 more | treatment, ISO PMID:21605172; ISO PMID:22473863
- Edn1 (endothelin 1): ISO from CTD PMID:15371886
- Nrg1 (neuregulin 1): treatment, ISO PMID:24152577
- Nqo1 (NAD(P)H dehydrogenase, quinone 1): treatment, ISO PMID:28954467
- Gja5 (gap junction protein, alpha 5): ISO PMID:17855776
- Bdkrb1 (bradykinin receptor, beta 1): ISO PMID:15576455
